Organism: Homo sapiens
Source: miEAA, NPInter mature

microRNAs (21):
hsa-miR-190a-5p hsa-miR-543 hsa-miR-3135a hsa-miR-205-3p hsa-miR-187-3p hsa-miR-494-3p hsa-miR-380-3p hsa-miR-190b-5p hsa-miR-4260 hsa-miR-3129-5p hsa-miR-655-3p hsa-miR-199b-3p hsa-miR-491-3p hsa-miR-138-2-3p hsa-miR-222-3p hsa-miR-563 hsa-miR-548i hsa-miR-130b-3p hsa-miR-554 hsa-miR-1283 hsa-miR-199a-3p

microRNA set: TNFRSF19
